Organism: Homo sapiens
Source: Probes & Drugs

Targets (16):
- GABRB2 (gamma-aminobutyric acid type A receptor subunit beta2): positive allosteric modulator; drug target
- GABRE (gamma-aminobutyric acid type A receptor subunit epsilon): positive allosteric modulator; drug target
- GABRA1 (gamma-aminobutyric acid type A receptor subunit alpha1): positive allosteric modulator; drug target
- GABRA5 (gamma-aminobutyric acid type A receptor subunit alpha5): positive allosteric modulator; drug target
- GABRB1 (gamma-aminobutyric acid type A receptor subunit beta1): positive allosteric modulator; drug target
- GABRG3 (gamma-aminobutyric acid type A receptor subunit gamma3): positive allosteric modulator; drug target
- GABRA2 (gamma-aminobutyric acid type A receptor subunit alpha2): positive allosteric modulator; drug target
- GABRB3 (gamma-aminobutyric acid type A receptor subunit beta3): positive allosteric modulator; drug target
- GABRQ (gamma-aminobutyric acid type A receptor subunit theta): positive allosteric modulator; drug target
- GABRA3 (gamma-aminobutyric acid type A receptor subunit alpha3): positive allosteric modulator; drug target
- GABRD (gamma-aminobutyric acid type A receptor subunit delta): positive allosteric modulator; drug target
- GABRA4 (gamma-aminobutyric acid type A receptor subunit alpha4): positive allosteric modulator; drug target
- GABRA6 (gamma-aminobutyric acid type A receptor subunit alpha6): positive allosteric modulator; drug target
- GABRP (gamma-aminobutyric acid type A receptor subunit pi): positive allosteric modulator; drug target
- GABRG1 (gamma-aminobutyric acid type A receptor subunit gamma1): positive allosteric modulator; drug target
- GABRG2 (gamma-aminobutyric acid type A receptor subunit gamma2): positive allosteric modulator; drug target

Compound: CLORAZEPATE DIPOTASSIUM
